negative regulation of isotype switching (GO:0045829)
Mus musculus, miEAA, GO Annotations indirect mature

microRNAs (3):
- mmu-miR-129-5p
- mmu-miR-590-3p
- mmu-miR-709
